GO term: diphosphoinositol polyphosphate catabolic process
Species: Schizosaccharomyces pombe
Database: Gene Ontology annotations
Description: The chemical reactions and pathways resulting in the breakdown of a diphosphoinositol polyphosphate, 1,2,3,4,5,6-cyclohexanehexol with one or more diphosphate groups and multiple monophosphate groups attached.
Identifier: GO:0071544
Synonyms: diphosphoinositol polyphosphate breakdown; diphosphoinositol polyphosphate catabolism; diphosphoinositol polyphosphate degradation
Parent terms: is a diphosphoinositol polyphosphate metabolic process; is a inositol phosphate catabolic process
Aspect: biological process
Evidence codes: IBA biological aspect of ancestor

Genes annotated directly (1):
- aps1 (diadenosine 5',5'''-p1,p6-hexaphosphate hydrolase Aps1): involved in, IBA
